regulation of establishment or maintenance of bipolar cell polarity
Candida dubliniensis CD36, Gene Ontology annotations

Any process that modulates the frequency, rate or extent of establishment or maintenance of bipolar cell polarity.

Identifier: GO:2000099
Parent terms: is a regulation of establishment or maintenance of cell polarity
Regulates: regulates establishment or maintenance of bipolar cell polarity
Child terms with annotated genes: regulation of establishment or maintenance of bipolar cell polarity regulating cell shape (7)
Aspect: biological process
Evidence codes: IEA electronic annotation

Genes annotated directly (2):
- CDC28 (cyclin-dependent serine/threonine-protein kinase): acts upstream of or within, IEA
- CKA1 (casein kinase 2 catalytic subunit): acts upstream of or within, IEA

Further genes annotated to more specific terms (6):
CAS4, CD36_03260, CST20, MOB2, CBK1, SOG2
